Gene set: Cellular Response to Cytokine Stimulus (GO:0071345)
Species: Homo sapiens
Database: Enrichr library GO Biological Process 2026
Set type: genes annotated to a Gene Ontology biological process
Resource: http://www.geneontology.org/

Genes (332):
IRF8, GBP7, ASAH2, NFE2L2, JAK1, EDAR, PSMD6, SOCS4, LEF1, NKX3-1, UPF1, IFI16, TRAF6, POU4F2, CCL3, IL23R, DPYSL3, FOXC1, STAT4, MAVS, HYAL1, PLP2, PDE1B, SOX9, PSMA5,
POU4F1, SLC26A6, RIPK1, PSMD11, CD4, IL22RA1, PIM1, SELPLG, GH1, BRCA1, IL3RA, PTPN11, GBP5, TLR2, CSF2, PHB1, SOS1, CXCR4, RIPOR2, CSF1R, GBA1, ERBIN, TCF7, NPR2, IL5RA,
ZNF268, SH2B3, IFIT3, DAPK3, RC3H1, EDA, IL12RB2, TNFRSF19, IL10RB, PSMB2, OSMR, TNFRSF1A, IL1A, SOCS5, CEBPA, CDK9, PSMC3, PTPRT, NDUFA13, IRGM, IL13RA1, CLCF1, SYNCRIP, PSMB3, SIRT1,
TYK2, PDE12, IL21R, PDE2A, RO60, HCK, AIM2, IFNAR2, IL31RA, LILRA6, CXCL8, DOCK8, FCAR, LRCH1, CISH, DCSTAMP, TPR, EREG, CCR7, AXL, RPL13A, DUOX2, GBP3, PYDC5, ADRM1,
IRF1, HAX1, PSMA7, CNTFR, NPNT, PSMC4, CHUK, AIF1, UBE2K, PSMD3, P3R3URF, IL6R, CX3CL1, IL2RG, RELA, PSMA3, RBMX, IFNK, RIPOR1, PTPRJ, LILRB3, KIT, ARHGEF2, IL11RA, MAPK13,
SFRP1, TRAF3IP3, USP10, DAPK1, IFNGR2, GBP4, PSMC2, CD47, GPER1, TSLP, KHSRP, CBL, CSF2RA, SMPD4, IFITM2, STAT5B, IFNLR1, PSMC1, WNK1, FER, PSMD1, TLR4, PSMB6, RUFY4, PID1,
PRLR, YBX3, IRS1, SOCS3, ZFP36, EGR1, GHR, IL1B, RHOA, CSF3, IL22RA2, PSMD8, LEPR, INPP5K, ZC3H12A, IL10, PRKACA, MT1X, RHEX, PSMB7, STAT1, LDLRAP1, CIB1, ADAMTS7, PSMA2,
CACTIN, IL24, CRHBP, PTGIS, NFAT5, GAPDH, IL36A, CD200, CCL21, IL20, PSME1, CAMK2A, NLRP7, STAT6, IL16, TRADD, DAB2IP, CDC34, HCLS1, IL20RB, ALOX15, PSMA1, CCL5, XBP1, LRP8,
GBP2, CRIPTO, PSMD13, HLA-DPA1, OAS1, LIFR, IL1RAP, CALM1, MT2A, PSMD14, ZFP36L1, EPRS1, CCL2, ST3GAL6, AKAP6, PF4, SOCS1, XCL1, PNPT1, CTSG, IRAK3, PIK3R1, PSMA4, SHPK, IFIT5,
ADAMTS12, GBP6, IKBKB, AKT1, HYAL3, PSMC6, DUSP1, HNRNPU, IL20RA, IL2RB, PSMB4, EDN2, LILRB5, GSK3A, PTPN6, GSDME, IL6, FOXH1, PSMA6, EDA2R, MYLK3, IL38, TNFRSF21, PSMD2, SEM1,
ANKRD1, PSMB1, GAS6, GREM2, IFIT2, GBP1, HAS2, PSMD7, FLT3, JAK3, MAPK11, DUOX1, JAK2, CRLF2, IL10RA, IFNAR1, CHI3L1, LILRB4, PYHIN1, SOCS2, IFNB1, PSMC5, NFKB1, HTRA2, CD58,
SIRPA, ACOD1, IL7, TRIM6, ZFAND6, SBNO2, BAG4, F3, LILRA4, IFIT1B, STAT3, IL31, STAT5A, IL37, IL18, ASAH1, CSF3R, IFIT1, PSME2, MNDA, LGALS9, CXCL12, CCR2, UBE2G2, IL36G,
MME, IL36B, AQP4, IL13RA2, GATA3, OXSR1, STK39, HIF1A, PSMB5, IFNGR1, TANK, CCR1, PSMD12, TNFSF11, PYCARD, HYAL2, WNT5A, LILRA5, SLC12A2, IRAK4, HMHB1, IRF5, CRLF1, NR1D1, NUMBL,
CASP1, OCSTAMP, PSMD4, IL12RB1, ZFP36L2, IL6ST, GSK3B
